Structure: MP1a neuron
Species: Drosophila melanogaster
Database: Alliance of Genome Resources curated wild-type expression
Description: Lateral-most of the two bilateral MP1 neurons found at the midline, anterior to the posterior commissure (Schmid et al., 1999).
Identifier: FBbt:00001600
Parent terms: is a larval MP1 neuron

Genes expressed here (1):
- ftz (fushi tarazu): (embryonic stage 10, immunohistochemistry) PMID:2892267; (embryonic stage 11, immunohistochemistry) PMID:2892267; 1 more
